Set: Severe combined immunodeficiency
Species: Homo sapiens
Database: Enrichr library Jensen DISEASES
Set type: genes associated with a disease
Resource: http://diseases.jensenlab.org/

Genes (13):
- ADA (adenosine deaminase)
- IKBKB (inhibitor of nuclear factor kappa B kinase subunit beta)
- JAK3 (Janus kinase 3)
- RAG1 (recombination activating 1)
- IL7R (interleukin 7 receptor)
- PRKDC (protein kinase, DNA-activated, catalytic subunit)
- CIITA (class II major histocompatibility complex transactivator)
- PTPRC (protein tyrosine phosphatase receptor type C)
- CD3D (CD3 delta subunit of T-cell receptor complex)
- RAG2 (recombination activating 2)
- IL2RG (interleukin 2 receptor subunit gamma)
- ZAP70 (zeta chain of T cell receptor associated protein kinase 70)
- RFXANK (regulatory factor X associated ankyrin containing protein)
